# developmental and epileptic encephalopathy 90

Organism: Danio rerio
Source: Alliance of Genome Resources disease annotations
Evidence codes: IEA electronic annotation

A developmental and epileptic encephalopathy characterized by onset of refractory seizures in the first days or months of life that has material basis in hemizygous or heterozygous mutation in the FGF13 gene on chromosome Xq26.

Associated genes (2):
- fgf13a (fibroblast growth factor 13a): implicated via orthology, IEA based on FGF13 (Hsa)
- fgf13b (fibroblast growth factor 13b): implicated via orthology, IEA based on FGF13 (Hsa)

Identifier: DOID:0070381
Synonyms: DEE90
Parent terms: is a early infantile epileptic encephalopathy; is a X-linked monogenic disease; is a developmental and epileptic encephalopathy
